# recycling endosome

Organism: Homo sapiens
Source: Harmonizome dataset GO Cellular Component Annotations 2015
Set type: cellular component

Organelle consisting of networks of 60nm tubules organized around the microtubule organizing centre in some cell types. They transport molecules (e.g., receptors, transporters, lipids) derived from endosomes, the Golgi apparatus, or the cytoplasm to the plasma membrane. Transported molecules may be recycled for reuse, or may be newly synthesized. (Gene Ontology, GO_0055037)

Genes (90):
- ATP11B (ATPase phospholipid transporting 11B (putative))
- PHETA2 (PH domain containing endocytic trafficking adaptor 2)
- SH3TC2 (SH3 domain and tetratricopeptide repeats 2)
- RAB14 (RAB14, member RAS oncogene family)
- WASHC1 (WASH complex subunit 1)
- TNF (tumor necrosis factor)
- ATP11A (ATPase phospholipid transporting 11A)
- VAMP3 (vesicle associated membrane protein 3)
- TUBG1 (tubulin gamma 1)
- RAB25 (RAB25, member RAS oncogene family)
- RAB4B (RAB4B, member RAS oncogene family)
- TFRC (transferrin receptor)
- TUBA1A (tubulin alpha 1a)
- RAB11FIP1 (RAB11 family interacting protein 1)
- ABCG1 (ATP binding cassette subfamily G member 1)
- ATP9A (ATPase phospholipid transporting 9A)
- MYO5B (myosin VB)
- GRIA1 (glutamate ionotropic receptor AMPA type subunit 1)
- RAB5A (RAB5A, member RAS oncogene family)
- TBC1D14 (TBC1 domain family member 14)
- ENTR1 (endosome associated trafficking regulator 1)
- ST8SIA2 (ST8 alpha-N-acetyl-neuraminide alpha-2,8-sialyltransferase 2)
- RAP2A (RAP2A, member of RAS oncogene family)
- GPER1 (G protein-coupled estrogen receptor 1)
- LMTK1 (lemur tail kinase 1)
- PHETA1 (PH domain containing endocytic trafficking adaptor 1)
- UNC13D (unc-13 homolog D)
- MLC1 (modulator of VRAC current 1)
- GRIP1 (glutamate receptor interacting protein 1)
- C1orf210 (chromosome 1 open reading frame 210)
- RAB11FIP5 (RAB11 family interacting protein 5)
- CFTR (CF transmembrane conductance regulator)
- HFE (homeostatic iron regulator)
- RAB11A (RAB11A, member RAS oncogene family)
- LDLRAP1 (low density lipoprotein receptor adaptor protein 1)
- COMMD1 (copper metabolism domain containing 1)
- USP6 (ubiquitin specific peptidase 6)
- SORL1 (sortilin related receptor 1)
- VTI1B (vesicle transport through interaction with t-SNAREs 1B)
- SNF8 (SNF8 subunit of ESCRT-II)
- RAN (RAN, member RAS oncogene family)
- REP15 (RAB15 effector protein)
- ACKR4 (atypical chemokine receptor 4)
- VIPAS39 (VPS33B interacting protein, apical-basolateral polarity regulator, spe-39 homolog)
- DENND6A (DENN domain containing 6A)
- PANK1 (pantothenate kinase 1)
- UTS2R (urotensin 2 receptor)
- RAB10 (RAB10, member RAS oncogene family)
- RNF11 (ring finger protein 11)
- AP1G1 (adaptor related protein complex 1 subunit gamma 1)
- NISCH (nischarin)
- SLC9A9 (solute carrier family 9 member A9)
- FIG4 (FIG4 phosphoinositide 5-phosphatase)
- DYNC1I1 (dynein cytoplasmic 1 intermediate chain 1)
- STX7 (syntaxin 7)
- AVL9 (AVL9 cell migration associated)
- MYO5A (myosin VA)
- ATP11C (ATPase phospholipid transporting 11C (ATP11C blood group))
- RAB11FIP3 (RAB11 family interacting protein 3)
- RAB17 (RAB17, member RAS oncogene family)
- ARFGEF2 (ARF guanine nucleotide exchange factor 2)
- VPS16 (VPS16 core subunit of CORVET and HOPS complexes)
- RABEP1 (rabaptin, RAB GTPase binding effector protein 1)
- ACKR3 (atypical chemokine receptor 3)
- OR2A4 (olfactory receptor family 2 subfamily A member 4)
- LMTK2 (lemur tail kinase 2)
- TF (transferrin)
- SLC11A2 (solute carrier family 11 member 2)
- TNIK (TRAF2 and NCK interacting kinase)
- OPTN (optineurin)
- ATG9A (autophagy related 9A)
- TUBGCP4 (tubulin gamma complex component 4)
- AMOTL2 (angiomotin like 2)
- MICALL2 (MICAL like 2)
- RABGEF1 (RAB guanine nucleotide exchange factor 1)
- RAB11B (RAB11B, member RAS oncogene family)
- ACKR1 (atypical chemokine receptor 1 (Duffy blood group))
- DENND6B (DENN domain containing 6B)
- AQP2 (aquaporin 2)
- GPR161 (G protein-coupled receptor 161)
- SLC31A2 (solute carrier family 31 member 2)
- BLOC1S2 (biogenesis of lysosomal organelles complex 1 subunit 2)
- VAMP8 (vesicle associated membrane protein 8)
- ITGB1 (integrin subunit beta 1)
- EEA1 (early endosome antigen 1)
- SLC31A1 (solute carrier family 31 member 1)
- ARHGAP44 (Rho GTPase activating protein 44)
- RAB13 (RAB13, member RAS oncogene family)
- ACKR2 (atypical chemokine receptor 2)
- STX8 (syntaxin 8)

Link: http://amigo.geneontology.org/amigo/term/GO:0055037
